Organism: Homo sapiens
Source: singleCellBase
Tissue: Embryonic stem cells

Markers, PMID 30639214 (2):
- HES3 (hes family bHLH transcription factor 3)
- NR2F1 (nuclear receptor subfamily 2 group F member 1)

Cell type: Epithelial cells, Embryonic stem cells
Subtypes: Neuroepithelial cells
Papers: Structurally Conserved Primate LncRNAs Are Transiently Expressed during Human Cortical Differentiation and Influence Cell-Type-Specific Genes
